# Rifaximin

Organism: Homo sapiens
Source: DSigDB
Evidence: ChEMBL activity

Targets (1):
- NR1I2 (nuclear receptor subfamily 1 group I member 2)
